microRNA set: Oral leukoplakia
Species: Homo sapiens
Database: miEAA, MNDR precursor

microRNAs (3):
hsa-mir-21, hsa-mir-31, hsa-mir-345
